# tamoxifen pharmacodynamics pathway

Organism: Rattus norvegicus
Source: Rat Genome Database Pathway Ontology annotations
Evidence codes: ISO sequence orthology

The pathway of tamoxifen-target interaction and of the biochemical or physiological responses to drug. In breast cancer cells, tamoxifen binding antagonizes estrogen binding and the subsequent conformational changes necessary for co-activators recruitment. It may also prompt the recruitment of co-repressor. Genetic variations can cause differences in the response of the organism to the drug.

Genes annotated directly (6):
- Ncor1 (nuclear receptor co-repressor 1): ISO PMID:16822624
- Ncoa3 (nuclear receptor coactivator 3): ISO PMID:16822624
- Esr2 (estrogen receptor 2): ISO PMID:19629072
- Phb2 (prohibitin 2): ISO PMID:16822624
- Esr1 (estrogen receptor 1): ISO from SMPDB; ISO PMID:19629072
- Ncor2 (nuclear receptor co-repressor 2): ISO PMID:16822624

Genes annotated directly: ISO from SMPDB (8):
- Cyp2b3 (cytochrome P450, family 2, subfamily b, polypeptide 3)
- Cyp2d4 (cytochrome P450, family 2, subfamily d, polypeptide 4)
- Cyp3a2 (cytochrome P450, family 3, subfamily a, polypeptide 2)
- Cyp3a9 (cytochrome P450, family 3, subfamily a, polypeptide 9)
- Fmo1 (flavin containing dimethylaniline monoxygenase 1)
- Fmo3 (flavin containing dimethylaniline monoxygenase 3)
- Sult1a1 (sulfotransferase family 1A member 1)
- Ugt1a5 (UDP glucuronosyltransferase family 1 member A5)

Identifier: PW:0000839
Parent terms: is a tamoxifen drug pathway
